# PMC3807853 F9

Organism: Homo sapiens
Source: Enrichr library PFOCR Pathways 2023
Set type: genes read from a pathway figure of a published paper
Resource: https://pfocr.wikipathways.org/

Genes (9):
- ADORA2B (adenosine A2b receptor)
- CCL17 (C-C motif chemokine ligand 17)
- CLEC4E (C-type lectin domain family 4 member E)
- CXCL1 (C-X-C motif chemokine ligand 1)
- CXCL10 (C-X-C motif chemokine ligand 10)
- CXCL2 (C-X-C motif chemokine ligand 2)
- IL33 (interleukin 33)
- STAT6 (signal transducer and activator of transcription 6)
- TFEC (transcription factor EC)

Study: PMC3807853
